Organism: Homo sapiens
Source: ChEA3 tissue library, innate immunity
Content: genes co-expressed with the factor in samples of this tissue

Co-expressed genes (300):
SQSTM1P1, AC013442.1, LPA, RP11-140C5.3, ZNF859P, CTB-95D12.1, RP11-407A16.8, KRT8P19, ACTR3BP2, RP11-78E6.1, CCNL2P1, SPANXN1, KYNUP3, RP11-813B8.2, RP11-321E2.8, AC107399.1, RBMY2GP, PRR18, CFHR4, RP11-618M23.1, RP11-1113C11.2, FAM47B, NEK4P3, RPL23AP22, CTD-2522B17.8,
HMGB3P26, VN1R48P, RP11-66N5.2, DEFB107B, RP11-453N3.1, RP11-550A9.1, RP11-597K23.1, CLUHP5, CETN1, DEFB113, RARRES2P9, RP11-515C16.7, PROS2P, KRT18P36, RP11-572H4.1, CUL4AP1, REXO1L8P, RP11-450H5.4, RP4-639J15.2, OR10H5, FMO11P, CALML5, OR5B17, PPP1R26P5, OR4G3P,
MTCYBP20, RP11-627K11.5, CDY20P, RP11-81B23.1, SPATA31A5, OR6C70, OR11I1P, RP11-728L1.1, SMCO4P1, FRG2GP, OR6M3P, OR4F4, RP11-326A19.2, RP11-693I21.1, RP11-814M22.2, OR5F1, NEBL, TRGV11, RP4-608O15.4, OR5D18, OR7E91P, SGO1P2, AC090283.3, RP11-435I3.1, RP11-273P3.1,
IGHV3-37, EXOGP1, OR5BN2P, OR5T3, SCGB2A2, RP5-1128N12.2, REG1B, SERBP1P4, RP11-485B17.10, CCDC34P1, TUBB8P2, ACTL9, RPL32P14, TUBBP11, RP11-75A9.1, DEFB134, GFRA4, MTND5P33, RP11-281B1.2, OR2AI1P, OR5P4P, RP11-736G13.2, RP11-109F19.1, TRIM53CP, SPINT4,
RP11-684B20.1, TSPY23P, RP11-160C18.5, PDCL3P1, MTND4P28, MTND6P24, RP11-373N24.2, PRELID3BP7, OBP2B, RP11-702C7.1, CDY15P, TRAPPC2P4, ECM1P1, RP11-278L15.3, RP11-710N8.3, SERPINA15P, RP5-1059H15.1, CTD-2022H16.1, CTD-2537L20.1, OR51D1, RP3-450M14.1, RPS3AP17, OR55B1P, DEFB107A, PPP6R2P1,
CU104787.1, SLC12A1, OR6M2P, OR2AJ1, OR5BE1P, USP17L1, SPATA19, DRD3, AC087762.1, TAAR3P, TAB3P1, RP11-758I14.2, DEFB118, OR5T2, TSEN2P1, RPSAP2, OR10G8, SNRPGP17, AC006548.26, RP11-60C6.6, DUX4L28, RP11-138A23.1, AC009238.8, PANX3, RP5-1014O16.1,
AC004004.2, OR52B1P, OR2J3, CTD-3051L14.13, AC005351.1, SMIM21, CYP46A4P, TFAP2D, AC010468.3, RP11-344G13.2, MUC22, KRTAP13-2, CH17-60O17.6, RP11-537H15.4, RP11-529A4.9, RP11-500G9.1, RP11-356I18.1, RPS29P2, OR51N1P, MAGEC2, SUMO2P2, DRD1, PRPF19P1, HMGB3P12, TAS2R39,
RP11-681L4.2, AFM, CCDC63, RP11-285M22.2, CBX3P8, RP11-72M10.2, TMEM248P1, TSPY3, RAB9AP2, PHF2P2, OR52A4P, ATP4A, TERF1P4, UGT2A2, NPM1P2, HMGN1P11, ARF4P2, OR4C13, AC087499.7, MTCO3P16, KRT18P13, RETNLB, GGTLC2, LLNLR-276E7.1, AFG3L2P1,
TUBBP9, RP11-404G16.2, OR5D2P, VDAC2P1, STK33P1, WI2-2221J1.1, GPS2P2, OR52R1, OR6C3, OR7C2, FAM120C, RP11-310K10.1, OR8U8, AE000661.36, FRG2EP, KRT17P4, IRX1P1, TBX22, ANGPTL5, AC010141.1, RP11-456N14.6, RPL31P49, CTD-2319I12.3, AC007322.3, RP11-486O13.5,
OR4G1P, OR5M10, SCNN1B, TCP11X2, RPS26P30, SNX18P2, RP11-1281K21.3, HSFY2, RP11-492L8.1, IGHV1OR15-9, TUBA3C, RP11-323C15.1, OFD1P12Y, RP11-360K13.2, RP11-340I6.5, MTND2P22, TRIM42, OR4R3P, SCGB1D4, SPRR4, RP11-58H15.3, OPTC, AP002414.1, AP001187.11, DNAJA1P4,
EIF4BP9, RP11-953B20.2, CCND3P1, DEFB127, RP11-776A13.2, USP9YP31, ABCA4, RP11-1281K21.9, LCE3D, UBE2Q2P4Y, UBE2Q2P5Y, KIF18BP1, LL22NC03-84E4.11, OR13C6P, RP11-158C21.3, CYP4F30P, AE000660.4, THAP12P8, LHX9, OR7E156P, RP11-726G23.8, DEFB130A, RP11-1236K1.1, RP11-411G7.2, CASP3P1,
FBXL21P, ANKDD1B, RP11-582E3.5, RP11-25D10.2, RP11-633G11.1, RBM11P1, CDIN1, RPL23AP86, RP3-347M6.2, OFD1P2Y, USP17L24, USP17L25, USP17L26, ADAM7, RP11-146F11.4, MTND2P7, AC026954.6, ZNF736P11Y, KLHL30, AC010655.1, RP11-560L11.1, KNCN, GALNT9, RP11-27G13.5, CERS3

Transcription factor: PGR (progesterone receptor)
